Organism: Homo sapiens
Source: Harmonizome dataset HMDB Metabolites of Enzymes
Set type: metabolite
Association: protein-metabolite associations by manual literature curation
Measurement: association by literature curation

Genes (34):
LPL, APOE, MGLL, PNLIPRP1, APOA5, CPT1B, CD36, MTTP, LIPC, SLC27A1, PLB1, APOC3, CPT1A, LIPG, PNPLA3, APOB, PNLIP, MOGAT1, MOGAT2, P4HB, LIPE, LIPA, LIPF, DGAT2, CPT2,
CEL, APOA1, CES1, APOA4, PNLIPRP2, MOGAT3, CETP, DGAT1, PNPLA4

Gene list: TG(20:3(5Z,8Z,11Z)/20:4(5Z,8Z,11Z,14Z)/18:3(6Z,9Z,12Z))
Link: http://www.hmdb.ca/metabolites/HMDB51215
